Gene set: peroxisomal membrane
Species: Homo sapiens
Database: Harmonizome dataset GO Cellular Component Annotations 2023
Description: The lipid bilayer surrounding a peroxisome. (Gene Ontology, GO_0005778)
Link: http://amigo.geneontology.org/amigo/term/GO:0005778
Set type: cellular component
Association: gene-cellular component associations from curated gene annotations
Measurement: association by literature curation

Genes (54):
- ABCD1 (ATP binding cassette subfamily D member 1)
- ABCD2 (ATP binding cassette subfamily D member 2)
- ABCD3 (ATP binding cassette subfamily D member 3)
- ABCD4 (ATP binding cassette subfamily D member 4)
- ACBD5 (acyl-CoA binding domain containing 5)
- AGPS (alkylglycerone phosphate synthase)
- ALDH3A2 (aldehyde dehydrogenase 3 family member A2)
- AOC1 (amine oxidase copper containing 1)
- ATAD1 (ATPase family AAA domain containing 1)
- CAT (catalase)
- DECR2 (2,4-dienoyl-CoA reductase 2)
- DHRS4 (dehydrogenase/reductase 4)
- DHRS7B (dehydrogenase/reductase 7B)
- FAR1 (fatty acyl-CoA reductase 1)
- FAR2 (fatty acyl-CoA reductase 2)
- FIS1 (fission, mitochondrial 1)
- GDAP1 (ganglioside induced differentiation associated protein 1)
- GNPAT (glyceronephosphate O-acyltransferase)
- HMGCR (3-hydroxy-3-methylglutaryl-CoA reductase)
- HSD17B4 (hydroxysteroid 17-beta dehydrogenase 4)
- IMPDH2 (inosine monophosphate dehydrogenase 2)
- MAP2K2 (mitogen-activated protein kinase kinase 2)
- MAVS (mitochondrial antiviral signaling protein)
- MGST1 (microsomal glutathione S-transferase 1)
- MPV17 (mitochondrial inner membrane protein MPV17)
- NBR1 (NBR1 autophagy cargo receptor)
- PECR (peroxisomal trans-2-enoyl-CoA reductase)
- PEX1 (peroxisomal biogenesis factor 1)
- PEX10 (peroxisomal biogenesis factor 10)
- PEX11A (peroxisomal biogenesis factor 11 alpha)
- PEX11B (peroxisomal biogenesis factor 11 beta)
- PEX11G (peroxisomal biogenesis factor 11 gamma)
- PEX12 (peroxisomal biogenesis factor 12)
- PEX13 (peroxisomal biogenesis factor 13)
- PEX14 (peroxisomal biogenesis factor 14)
- PEX16 (peroxisomal biogenesis factor 16)
- PEX19 (peroxisomal biogenesis factor 19)
- PEX2 (peroxisomal biogenesis factor 2)
- PEX26 (peroxisomal biogenesis factor 26)
- PEX3 (peroxisomal biogenesis factor 3)
- PEX5 (peroxisomal biogenesis factor 5)
- PEX5L (peroxisomal biogenesis factor 5 like)
- PEX6 (peroxisomal biogenesis factor 6)
- PEX7 (peroxisomal biogenesis factor 7)
- PJVK (pejvakin)
- PNPLA8 (patatin like domain 8, phospholipase A2)
- PXMP2 (peroxisomal membrane protein 2)
- PXMP4 (peroxisomal membrane protein 4)
- RAB8B (RAB8B, member RAS oncogene family)
- SLC25A17 (solute carrier family 25 member 17)
- SLC27A2 (solute carrier family 27 member 2)
- TRIM37 (tripartite motif containing 37)
- TTC1 (tetratricopeptide repeat domain 1)
- USP30 (ubiquitin specific peptidase 30)
